AKTIP (Homo sapiens): relations recorded in MSigDB transcription factor motif sets

AKTIP has its expression controlled by ATF2; ELK1; FOXA1; FOXO4; HLF; LEF1; MEIS1; MYOD1; NFIL3; PAX4; PPARA; TCF3; TFAP4; VSX1; ZEB1.